Organism: Candida dubliniensis CD36
Source: Gene Ontology annotations
Aspect: biological process
Evidence codes: IEA electronic annotation

Genes annotated directly: acts upstream of or within, IEA (11):
VPS28, SNF7, CD36_54200, HSE1, VPS2, VPS20, VPS36, VPS4, VPS22, VPS24, VPS27

GO term: protein transport to vacuole involved in ubiquitin-dependent protein catabolic process via the multivesicular body sorting pathway
The process of directing proteins towards the vacuole that contributes to protein catabolism via the multivesicular body (MVB) pathway.
Identifier: GO:0043328
Synonyms: protein targeting to vacuole during ubiquitin-dependent protein breakdown via the MVB pathway; protein targeting to vacuole during ubiquitin-dependent protein degradation via the MVB pathway; protein vacuolar targeting during ubiquitin-dependent protein catabolic process via the MVB pathway; protein vacuolar targeting during ubiquitin-dependent protein catabolism via the MVB pathway; protein-vacuolar targeting during ubiquitin-dependent protein breakdown via the MVB pathway; protein-vacuolar targeting during ubiquitin-dependent protein degradation via the MVB pathway
Parent terms: is a intracellular protein transport; is a late endosome to vacuole transport via multivesicular body sorting pathway; is a protein localization to vacuole; is a establishment of protein localization to vacuole; part of ubiquitin-dependent protein catabolic process via the multivesicular body sorting pathway
